Organism: Homo sapiens
Source: Harmonizome dataset GeneRIF Biological Term Annotations
Set type: biological term
Association: gene-biological term associations from literature-supported statements describing functions of genes
Measurement: association by literature curation

Genes (420):
AATF ABCA13 ABCA3 ABCB1 ABCC4 ABCF1 ACAN ACTN4 ACVR1 AHI1 AHSG AKR1B10 AKT1 AKT2 ALK AMELX AMELY AMY1A ANGPT2 ANKK1 ANTXR1 AP2S1 APC APOE APP
AR ARID1B ATAD3A AURKA AURKB AVPR2 BANF1 BCL2 BIN1 BIRC2 BIRC3 BMP2 BMP5 BMP7 BPY2 BRAF BRCA1 BRCA2 C4A C4B C9orf72 CAPN10 CASP1 CBL CCL3
CCL3L1 CCL4 CCL4L1 CCL4L2 CCND1 CCNE1 CCR5 CD226 CD274 CDH13 CDKL5 CDKN2A CDY1 CEACAM5 CFH CFTR CHD1L CHD7 CHRFAM7A CHRM2 CHST9 CIC CKS1B CLCN1 CNTN4
CNTNAP2 COL1A1 CR1 CREB1 CRTC1 CSE1L CSF2 CTCF CTNNA3 CTNNB1 CYP1A1 CYP21A2 CYP2A6 CYP2D6 DAZ1 DAZ2 DAZ4 DDC DEFA1 DEFA1A3 DEFA3 DEFB1 DEFB103A DEFB103B DEFB104A
DEFB104B DEFB107A DEFB108C DEFB4A DIDO1 DLX4 DMD DNMT1 DPY19L2 DRD2 DRD4 DST DYRK1A E2F1 EDN1 EGF EGFR EGR1 EIF3F EIF3H ELF3 EMSY EPHA3 ERBB2 ERBB3
ERBB4 ERCC1 EREG ERG ESR1 ESR2 ETV3 EWSR1 EYS F8 FAM86B2 FBXO31 FBXW4 FBXW7 FCGR2A FCGR2B FCGR2C FCGR3A FCGR3B FGFR1 FLG FOXC1 FOXG1 FOXO3 FOXP1
FREM1 FTO GAD1 GATA4 GC GDF9 GJA5 GJC2 GNAS GNB3 GOLPH3 GPAA1 GRM7 GRN GSK3B GSTA5 GSTM1 GSTM4 GSTT1 GSTT2 GTF2H2 H19 H2AX HBA1 HBA2
HFE HGF HLA-DQA1 HLA-DRB5 HMGA2 HMOX2 HRH4 HSD17B2 HSD17B4 HSPD1 HTRA1 IDH1 IGF1R IGF2BP1 IL10 IL12B IL13 IL17F IL1A IL1B IL1RN IL21 IL22 IL23R IL6
IL6R IMMP2L IQGAP1 IRGM JAK2 KCNA1 KCNQ1OT1 KCTD13 KDM4A KDR KIT KLK5 KLK6 KRAS KRT9 LBR LEO1 LILRA6 LOXL1 LPA LRIG1 LY6K MALT1 MAML1 MAML2
MAP2K4 MAPK7 MAPKAPK2 MAPT MBD5 MCL1 MCPH1 MDM2 MDM4 MECP2 MED13L MEFV MET MIR101-1 MIR137 MIR138-1 MIR151A MIR15A MIR16-1 MIR17 MIR24-2 MMP1 MMP12 MPZ MTHFR
MVK MYB MYC MYCN NAIP NAT2 NAV3 NCF1 NDC80 NEWENTRY NF1 NFE2L2 NFIB NIPBL NKX2-1 NKX3-1 NLGN4X NLRP1 NLRP12 NLRP3 NOTCH1 NPPA NQO1 NR0B1 NR2E1
NR5A1 NRAS NRXN1 NSUN2 NUCKS1 NUF2 NUMA1 OCLN OGG1 OPRM1 PAK1 PAX6 PBOV1 PBX1 PCDH19 PCDHA1 PDCD1 PDGFB PDGFRA PDGFRB PDZD2 PGD PGR PHB1 PI4KA
PIK3CA PIK3CG PKLR PKP2 PLAG1 PLAU PLXNA2 PML PMP22 POLG POTEB PRKAB1 PRKACA PRKN PRODH PRRT2 PRSS3 PSCA PSMD4 PTCH1 PTCHD3 PTEN PTGIR PTK2 PTPRC
PVT1 PXN PYCARD RARA RB1 RBM39 RECQL4 RET RETREG1 RGS16 RGSL1 RHOA ROS1 RPS14 RUNX2 SCN1A SDHD SEC62 SEMA4D SERF1A SERPINE1 SFMBT1 SGCE SHANK2 SHANK3
SHC2 SHOX SIAH2 SKIL SKP2 SLC12A1 SLC19A1 SLC1A1 SLC26A4 SLC3A1 SLC6A4 SLC7A9 SMAD4 SMAD5 SMN1 SMN2 SNCA SNRPN SOCS6 SOD1 SOX2 SOX9 SPANXB1 SPARC SPAST
SPC24 SPC25 SRY STAT3 STMN1 STS SYK TERC TERT TEX28 TFAM TLR2 TLR4 TLR7 TLX3 TMLHE TMPRSS2 TNFRSF11A TNFRSF13B TNFRSF1A TNFRSF6B TOP1 TOP2A TP53 TP53BP1
TSPY1 TYMS UBE2C URI1 USP17L2 VEGFA VLDLR VPS13A VPS13B WSB1 WWOX XIAP XRCC4 YAP1 YBX1 YWHAZ ZMYND11 ZNF214 ZNF639 ZNF804A

Gene list: copy
